# tazarotene CTD 00003089

Organism: Homo sapiens
Source: Enrichr library DSigDB
Set type: genes related to a drug: targets, kinase assay hits, perturbation signatures and literature links
Resource: http://tanlab.ucdenver.edu/DSigDB/DSigDBv1.0/

Genes (15):
NFE2L2, ESR1, CASP3, PPARD, NR1H4, RARG, STS, SLC5A5, CYP19A1, MAPK1, RARB, BAX, BCL2, RB1, MAPK3
